regulation of MAPK cascade (GO:0043408)
Caenorhabditis elegans, WormEnrichr library GO Biological Process AutoRIF

Set type: genes linked to the term through PubMed papers that mention both

Genes (98):
cye-1, gld-1, unc-2, rab-7, let-23, lin-31, sek-3, egl-19, lys-3, ptrn-1, sek-1, amx-2, pop-1, med-1, end-3, tir-1, let-60, lin-3, tax-4, ksr-1, gar-3, daf-12, mpk-1, ced-10, daf-2,
let-19, plp-1, atfs-1, end-1, pmk-1, nlp-29, daf-19, egl-15, H08J11.2, ets-4, nsy-1, madd-3, svh-2, aex-3, unc-40, egl-1, pkc-3, cebp-1, atp-1, atf-7, eva-1, rog-1, kreg-1, F46C5.9, lin-45,
wee-1.1, ins-4, tax-2, vig-1, madd-4, pmk-3, kin-18, lin-12, cki-1, gcy-35, nipi-3, sdz-23, lin-1, olrn-1, npr-1, gck-3, eor-1, hsp-90, frm-1, max-2, fasn-1, egl-10, mom-4, egl-3, tph-1,
fsn-1, daf-16, egl-5, cup-5, ksr-2, fpn-1.1, ndk-1, hsp-6, cav-2, hsp-1, kgb-1, cav-1, ina-1, cdk-2, ins-6, dpy-22, acy-3, dlk-1, unc-43, tpa-1, fos-1, dkf-2, skn-1
